microRNA set: BRINP2
Species: Homo sapiens
Database: miEAA, miRTarBase mature

microRNAs (1):
hsa-miR-181b-5p
